Organism: Mus musculus
Source: Enrichr library MGI Mammalian Phenotype Level 4 2024
Set type: genes associated with a phenotype
Resource: http://www.informatics.jax.org/

Genes (51):
- Anxa2 (annexin A2)
- Thbd (thrombomodulin)
- Ptgs2 (prostaglandin-endoperoxide synthase 2)
- Fgg (fibrinogen gamma chain)
- Tfpi (tissue factor pathway inhibitor)
- F3 (coagulation factor III, tissue factor)
- F2 (coagulation factor II)
- Tbp (TATA box binding protein)
- Vps33a (VPS33A CORVET/HOPS core subunit)
- Cd40lg (CD40 ligand)
- Gnaq (guanine nucleotide binding protein, alpha q polypeptide)
- Proc (protein C)
- Cfh (complement component factor h)
- Adamts13 (ADAM metallopeptidase with thrombospondin type 1 motif 13)
- F5 (coagulation factor V)
- Nos2 (nitric oxide synthase 2, inducible)
- Vtn (vitronectin)
- Itgb3 (integrin beta 3)
- Procr (protein C receptor, endothelial)
- F13a1 (coagulation factor XIII, A1 subunit)
- Fgl2 (fibrinogen-like protein 2)
- Selp (selectin, platelet)
- Kng1 (kininogen 1)
- Serpinf2 (serine (or cysteine) peptidase inhibitor, clade F, member 2)
- Grip1 (glutamate receptor interacting protein 1)
- Ptgir (prostaglandin I receptor (IP))
- Rab27b (RAB27B, member RAS oncogene family)
- Plg (plasminogen)
- C4a (complement C4A)
- Rnase1 (ribonuclease, RNase A family, 1 (pancreatic))
- Gata3 (GATA binding protein 3)
- F8 (coagulation factor VIII)
- Prdx6 (peroxiredoxin 6)
- Gp6 (glycoprotein 6 platelet)
- Itga2b (integrin alpha 2b)
- Pros1 (protein S (alpha))
- Serpinc1 (serine (or cysteine) peptidase inhibitor, clade C (antithrombin), member 1)
- Slc9a8 (solute carrier family 9 (sodium/hydrogen exchanger), member 8)
- Fga (fibrinogen alpha chain)
- Zfp385a (zinc finger protein 385A)
- Vkorc1 (vitamin K epoxide reductase complex, subunit 1)
- Vwf (Von Willebrand factor)
- F9 (coagulation factor IX)
- Ptgs1 (prostaglandin-endoperoxide synthase 1)
- Myh9 (myosin, heavy polypeptide 9, non-muscle)
- Cpb2 (carboxypeptidase B2)
- F7 (coagulation factor VII)
- C3 (complement component 3)
- Capn1 (calpain 1)
- Emilin2 (elastin microfibril interfacer 2)
- Inpp5d (inositol polyphosphate-5-phosphatase D)

Gene list: Abnormal Blood Coagulation MP:0002551
